Griscelli syndrome type 1
Drosophila melanogaster, Alliance of Genome Resources disease annotations

A Griscelli syndrome characterized by silvery gray sheen of the hair, hypopigmentation of the skin and neurological impairment without immunodeficiency that has material basis in mutations in the MYO5A gene on chromosome 15q21.2.

Identifier: DOID:0060832
Synonyms: Griscelli-Prunieras syndrome type 1; Griscelli-Pruniéras syndrome type 1; Griscelli syndrome, cutaneous and neurological type; Griscelli syndrome, cutaneous and neurologic type; Griscelli syndrome with neurological impairment; Griscelli syndrome with neurologic impairment
Parent terms: is a Griscelli syndrome
Evidence codes: IEA electronic annotation

Associated genes (1):
- didum (dilute class unconventional myosin): implicated via orthology, IEA based on MYO4 (Sce), MYO5A (Hsa), Myo5a (Mmu), hum-2 (Cel)
